Organism: Homo sapiens
Source: Human Reference Atlas ASCT+B tables
Organ: small intestine

Gene markers (3):
MS4A1, PAX5, MKI67

Protein markers (2):
- CD19 (CD19 molecule)
- CR2 (complement C3d receptor 2)

Cell type: B cell, small intestine
Located in: Lamina propria/Gut associated lymphoid tissue (GALT)
